GO term: N-hydroxyarylamine O-acetyltransferase activity
Species: Bos taurus
Database: Gene Ontology annotations
Description: Catalysis of the reaction: acetyl-CoA + an N-hydroxyarylamine = CoA + an N-acetoxyarylamine.
Identifier: GO:0046990
Parent terms: is a O-acetyltransferase activity
Aspect: molecular function
Evidence codes: IEA electronic annotation

Genes annotated directly (1):
- NAT1 (N-acetyltransferase 1 (arylamine N-acetyltransferase)): enables, IEA
